Organism: Schizosaccharomyces pombe
Source: Gene Ontology annotations
Aspect: biological process
Evidence codes: EXP inferred from experiment; IGI genetic interaction; TAS traceable author statement

Genes annotated directly (3):
- dhp1 (5'-3' exoribonuclease Dhp1): involved in, IGI with trm8 PMID:32841241; EXP PMID:35901126
- exo2 (exonuclease II Exo2): involved in, TAS PMID:38295128
- tol1 (3'(2'),5'-bisphosphate nucleotidase/inositol-1,4-bisphosphate 1-phosphatase): involved in, EXP PMID:35901126

GO term: rapid tRNA decay
A cytoplasmic tRNA surveillance pathway that targets mature hypomodified tRNAs, catalyzed by 5'-3' exonucleases Xrn1 (S. cerevisiae/human) and Rat1 (S. cerevisiae) XRN2 human, and regulated by adenosine 3',5' bisphosphate (pAp).
Identifier: GO:0180037
Parent terms: is a tRNA surveillance
